Cystic Fibrosis
Homo sapiens, Harmonizome dataset DisGeNET Gene-Disease Associations

An autosomal recessive disease that is characterized by the buildup of thick, sticky mucus that can damage many organs. (Human Disease Ontology, DOID_1485)

Link: https://www.disgenet.org/browser/0/1/0/C0010674
Set type: disease
Association: gene-disease associations curated from genetic association studies
Measurement: genetic association by data aggregation from genome-wide association and other genetic association studies

Genes (794):
CDK2AP2, CCL27, LCT, SYT1, DNAAF3, BRD4, BCAP31, MGAM, ADIPOQ, SELP, ENTPD1, AMFR, TRPV5, HOXD13, RACK1, DNAH5, AHSA1, GSTM3, VDAC1, SPHK2, CDC25C, IL4, HSPB1, MUC20, SERPINA1,
WDR26, AQP9, DEFB104B, GSTM2, PLXNA3, NUP62, NDUFS7, GNAS, P2RX6, DNAH6, TRPM4, ABCC1, TSPAN12, CEL, CAPN1, PLA2G2A, SLCO6A1, RNF5, SRI, FLNA, GPR151, SLC1A5, PREP, DNAI1, LRRC26,
UBE2Z, VCP, HSPD1, WNK1, IL18, IDO1, TLR5, GOT2, ERN1, SI, CEBPB, SYTL3, APOE, HSH2D, PRKAA2, TGFB1, CCL17, SUMF2, S100A9, H4C13, BEST1, FCGR3A, WNT2, SFTPD, HBA2,
ELP2, DMD, TLR9, ATN1, ADRA1A, IL23A, MUC16, SLC12A2, SPX, ANXA1, IGFBP2, NHS, H4C16, GP2, DELE1, HLA-B, KRT8, IGF1, RAPGEF3, MBL2, LMNA, NPC1, CTSG, PROS1, FRMD7,
IRF1, MPO, CFTR, PAM, SLC46A1, ABCA4, KHDRBS1, ATP8B1, FNTA, ACO2, HDAC9, FUT1, P2RY2, STIP1, HOXA2, BID, AGER, ENG, DECR1, ANGPT2, ARG1, CCL5, CHDH, CXCL2, HAVCR1,
LGALS14, BPIFA1, MUC7, FGF7, G3BP1, SNAP23, PCBD1, SELENOK, STX1A, SSTR4, INPP5D, IKBKB, C3, DNAH14, SOCS2, CALCR, SLPI, NRG1, SAA1, SLC26A6, CHIT1, LPO, PTK2B, HSPG2, AIF1,
H4C4, TXN, SCT, PPP2R1A, GYPE, HLA-DQB1, S100A1, NPPA, GYPA, VCAM1, LIF, FGF19, IL17A, ITK, F10, GH1, VTN, DNER, IL1B, PAH, MAPK14, IFRD1, CLCN7, YY1, TMC6,
PRKCD, ENPP7, TGM2, COMMD1, SACS, MRGPRX3, NFE2L2, GUSB, LPCAT1, GBA1, AMN, STAT6, CRISPLD2, CD40LG, IL7, HSPB2, ABO, CLCA1, SLC29A1, H4C5, SMS, PYCARD, HLA-G, SF3B6, PRSS1,
IFNB1, TYRP1, CA12, H4C14, SYTL2, BAG1, MYLK, SERPINE2, FCN1, PECAM1, NOS1, H4C3, EHMT1, OXER1, NR0B2, PKD1, NR4A3, TRPM7, SIRT2, NR3C1, MUC1, MET, CSK, VDR, SLC23A2,
EGFR, CDKN2A, RAB27A, FCGR2A, TRPV6, SLC9A6, SLC26A9, PTEN, TLR1, CEACAM3, CAPN10, BPIFB1, ANK1, ADRA2B, FZD4, GBA3, P2RY11, ADGRE1, XIAP, AKT1, PLCB3, STAT1, EPO, RHO, HP,
MSRA, AZU1, TAP2, EHF, MMP9, PDE7A, IL31RA, ORAI1, H4C15, LBP, MEMO1, FST, MIF, MMP1, LCN1, USP10, VAMP3, SAG, ARRB2, FOXO1, ARSB, GHRHR, FLNC, HSPB3, CXCL8,
EDNRB, XBP1, CASP1, FPR2, VIP, GABPA, SQSTM1, CHEK2, IL1RN, KHSRP, GJB2, BPTF, SFTPB, AFP, ADA, SLC39A2, TBC1D9, PPARG, CHAC1, CAV1, PRMT1, CELA1, CTSL, FUT4, ADIPOR2,
WNK4, IL9, SERPINA3, MAPK9, SLC26A3, CTSB, GSTP1, GPT, AIMP2, ACKR3, CEACAM8, UCHL1, HSF1, EDN3, TRB, H4C8, STK39, UGT1A1, KRT19, GBA2, PRKCE, SLC15A2, LCN2, GORASP1, AHR,
IGFBP3, MOGS, RHOA, GPNMB, BECN1, GRM1, IFI16, SMOX, SDF4, GSTM1, CTRC, NOS3, MASP2, RELA, PTPN22, PRL, ELF5, ISYNA1, RPTOR, CDKN1A, CELA3B, H4C1, SCNN1G, PAOX, PIK3CB,
CCL21, COASY, PADI4, CAST, IL22, H4C12, NLRC4, GCG, APRT, IL17F, CYP1A2, MMP2, GLS, JMJD6, MARCKSL1, NPR3, POLD4, NFKB1, TNF, MYC, CTNNB1, IL1A, PLA2G1B, FXYD5, TREM1,
DEFB1, SERPINF2, IRF6, TLE5, P2RX3, EPHA3, PLOD1, MDK, PIAS1, HLA-DQA1, ASAH1, METTL8, MAPK8, CXCL10, HSD11B2, HAMP, TBX22, SLC52A1, CD59, SAA2, REG1A, PLB1, FGF23, TRPA1, ATF2,
GDE1, SPACA9, FSD1, RAD51, ZMPSTE24, IL2, NHERF1, HSPA9, SCNN1B, TNFSF13B, EGF, H4C11, CCNE2, IL10, KCNN4, SETD2, ATP2A2, H4C9, UQCRC1, SGSM3, MUC5AC, MRGPRX4, IFNA1, USE1, CEACAM5,
FUT3, OPRD1, DEFB104A, TF, S100A8, ABCC3, NLN, SULT1E1, DDIT3, SLC6A2, P2RX7, POMC, UROD, P2RX4, ICAM1, PDE5A, HGF, ASIC5, ADRB2, TYR, ZFP36, ACTB, EPHB1, MARCKS, SLC26A4,
HLA-DQB2, HPGDS, HGH1, BRCA1, TWIST1, ANXA5, CHI3L1, SLC4A7, TAS2R38, SLC2A1, CD14, PRNP, SUB1, MMAA, CASP8, CFI, GSR, SLC11A1, ERN2, SCGB3A2, PGD, THBS1, PLCD1, MYD88, TOM1,
CREBBP, ACHE, HSPA4, P2RX2, GHSR, TIMP1, PIK3CD, NR1I2, KCNH2, STS, ALB, CLCN2, CEACAM6, CALR, MSH2, ABCC8, LAMB3, WIPF2, RGMA, SH3BP4, HMOX1, CRK, AKR1B10, TRH, KRAS,
LMTK2, PAEP, GOPC, DNMT3B, CLCA4, CXCR2, HBB, GC, CRP, FEV, HTT, PON1, GUCY2C, CD163, TRPV4, ST14, KNG1, EZR, PTGR2, FAM13A, SIPA1, MT-ND4, HLA-DRB1, NT5C2, CD1D,
TLR4, HEXA, FGF10, ABCB6, MT-CO2, OAS1, SERPINE1, P2RX1, CXCL6, PIK3CG, KCNQ1, SLC6A8, GRM5, HMGB1, HSPA5, CELA3A, ITGA2B, PI3, PARP9, ITFG1, SLC9A3, CLCN1, AMPD1, OCLN, MUC4,
MMP7, FOXJ1, WLS, SLC12A9, VEGFA, TNFRSF11B, COL1A2, ESR1, PKM, H4C2, INS, NOS2, POLE4, GRAP2, TYMS, MPI, HLA-DQA2, CTSS, KLF2, SCNN1D, PTH, IFNGR1, RARRES2, KRT18, ELN,
RPS27A, CSTB, SFTPA2, GYPB, TCF7L2, H4C6, FAS, TBPL1, CYP2C19, SUMF1, ABCG2, ABCC11, TP53, TSPO, PPARA, GSTT1, RPP14, GPR42, AVP, RANGAP1, CPA4, F2RL1, CXCL1, BRS3, MAPK1,
ABCC5, CYP3A4, HTR2A, MOK, MEFV, MRGPRX1, HDAC6, ANO1, SERPINA6, BPI, PLA2G4A, RRP8, GLB1, PDK1, PIK3CA, CAT, TIPRL, KRT13, DCT, CALU, TAT, ADAM17, BAG3, PARP3, SPG21,
PTGES3, SLC22A3, CXCR1, LEP, MFAP1, TRPC3, S100A12, EPHB2, NCR1, ELANE, AGTR2, CETN1, HSP90AA1, EFNA5, DNASE1, FLT1, MDM4, YWHAZ, HMBS, PCK1, UTS2R, RBP1, STATH, MT-CO1, ATG12,
GPRC6A, P2RX5, CAMP, DEFB4A, SLC27A5, PGF, CCL3, LAMTOR2, SGK1, SMAD3, PGM3, F2, HSPBAP1, AREG, NME1, TNFRSF1B, FGFR4, PROKR2, SEPTIN3, MUC5B, STARD13, HBA1, FURIN, MED18, LPAR2,
UBC, PTGS2, PRTN3, MUC6, FOXI1, A2M, MIP, CISD1, SLC39A6, HFE, SFTPA1, HLA-A, BCL2, TLR2, TCF4, LPAR3, FCGR3B, GLI1, RBM45, KAT5, CD226, PCNA, DAB2, FGFR2, C1orf52,
VWF, HIF1A, DCTN4, STOML2, RNF19A, LIPE, CLEC7A, DCN, IFNA13, IFNG, CXCR6, SLC6A14, PLAU, ELK3, P2RY1, ADCYAP1, CD274, PON2, DNAH11, SCNN1A, SIRT1, GSTK1, SLC39A1, TRPC6, GCLC,
EIF2AK3, RGS2, DEFB4B, FSD1L, NTRK1, PRKCA, RETN, MUC2, ACE, TNFRSF1A, TCEA1, TRPV2, GTF2H1, TAP1, POLDIP2, VPS51, LRRC4, ALOX15, EDNRA, TCFL5, SMPD1, IL13, CCN2, MAPK3, EBP,
ASAH2, NLRP3, IL6, GIP, F5, MMP8, MASP1, RNASE3, CAV2, DCTN5, STAT3, CASP3, GNAO1, MTOR, SFTPC, LGR6, CHRM3, NCF4, S100B, AMPD2, H2AX, MSH3, F11R, PLG, ABCB1,
CLEC6A, GLP1R, HCFC1, ATF7IP, PRSS8, FUT2, MARCHF1, ATP5F1E, ZGLP1, PLCZ1, CCR5, LUM, SP1, ATP12A, PTX3, SPINK1, RECK, CPOX, KCNK3
